Organism: Homo sapiens
Source: Harmonizome dataset CCLE Cell Line Gene Expression Profiles
Set type: cell line
Association: gene-cell line associations by differential expression of gene across cell lines
Measurement: gene expression by microarray

High expression (548):
TAFA1, KCNA1, NALF1, TMEM178A, EPB41L4B, CEP41, SEC22A, VEZF1, KCNMB2, LOC100505920, MGC16275, GSK3B, GLDN, LOC283070, FZD9, KLHL2, PTPRT, CAMK1D, CNOT6L, ZNF713, SEPTIN3, FAM3B, MARCHF1, ETV2, CD47,
KLHDC10, RNF182, ELAVL1, PFN2, GNG4, CERK, SOX4, WNT11, SLC32A1, TCEAL2, RIPPLY3, ZNF554, FLJ22184, ZNF124, SPMIP6, MORN5, RHBDL3, ZBTB21, LRP2BP, ZNF491, NPPA, KHDRBS2, TECTA, SLC68A1, MS4A8,
TMOD2, CXXC4, FZD3, SHISA8, ARX, RASL11B, ZNF483, FAM110B, TIGD3, RTL6, FAM131B, ATXN7L3B, TRAV24, INPPL1, MARCHF5, DLX5, SULT4A1, SRSF12, NKAIN2, IFT57, SCN2A, SVBP, C9orf72, SYN3, GNG8,
MAGEL2, CASTOR3P, NRTN, GPR6, LINC01551, OLA1, RAB2B, H1-10, ATP4A, RUNDC3A, VPS37D, TAGLN3, LRRC75A, SDK2, DUSP8, MIR7-3HG, ARF2P, CRABP1, SEPTIN4, CELF5, SDR39U1, NMNAT3, TLE2, MCTP2, SP8,
SPOPL, KLF14, CDKAL1, AMN1, MTURN, TCF20, RBFOX1, EIF1, PROX1-AS1, SCAPER, IGSF9, WIPF3, LRRC8B, CACNA1E, FBXO45, PPM1E, PALM, TIAM1, USHBP1, RMST, RGS16, CALM1, CACNA1A, ZNF232, RNF183,
TAFA4, ASCL1, RAB3A, SAMD1, NOS1AP, TFF3, ARMC8, C1orf115, GNA11, MSI1, EFS, KCNH3, DLX6, DYNC1I1, MAST1, BIK, C2CD4C, SEZ6L, CFAP276, USP13, SOX3, GRIA1, LINC00301, NYAP1, TMEM121B,
EMILIN3, GPC2, NAT16, LOC100507560, FAM222A, DENND11, ATCAY, ADCY1, ZMAT4, PXYLP1, SHC2, SRCIN1, MESP1, ID4, ZNF536, NCAN, C2orf15, NUSAP1, CPEB3, STMN1, DTD1, SETBP1, FOXA2, PVALB, EXTL3,
ABHD10, FRAS1, SLC41A3, SLC17A8, MAD2L2, UBN2, GNAO1, TUBA1A, MAP3K13, MAPT, LOC100129550, FXYD6, SMIM8, KIF5C, LMO3, ZXDC, KISS1R, RAB3IP, TMEM35A, DLX1, SORCS3, PCGF2, KLHL28, BEST3, TULP4,
PCDHB4, MIAT, JHY, PHF2, TRAF3IP2-AS1, KMT5C, ATL1, TMEM151B, CNKSR3, FIMP1, PPM1D, PHF13, FOXG1, ATP4B, MSL1, NRXN1, RFX4, ARPP19, PCSK2, BEND5, PAK5, TCERG1L, TMEM108, LYRM9, HOXB5,
GHRH, KIDINS220, SRPK3, ZNF397, RBP1, GRP, MYO3A, APOF, ACYP1, ADCY5, NOL4, HSF2, TERB2, ALCAM, TTC28-AS1, CDK5R1, ADGRL1, LINC02210, PGAM2, RIBC2, GNB1, ARL3, SBK1, TXNDC16, ANKRD65,
MSL2, PER3, NGB, PHYHIPL, OVOL2, MYT1, ELMO1, RBM8A, GPR158, LHX6, HCN3, SOCS7, GAD2, CRB1, ENO2, RALGPS1, FRY-AS1, NRSN1, STXBP5L, COL22A1, CRMP1, PAK6, SYT1, TTLL1, LOC100507353,
TMSB15B, C12orf57, PAXBP1-AS1, CELF4, ZNF669, KANSL1, TLCD3B, PLD5, SMARCE1, ST8SIA5, FGF14, FBXO21, LINC00261, SAXO5, DUSP28, KLHDC9, CIART, ELAVL4, RMP64, FXR1, B3GNT5, ATOH7, C1QTNF4, C1orf226, DYNLT2B,
GABRB3, RFX2, SCGB1D1, SOX1, RASGEF1B, SV2B, UBXN7, KDM6B, FEV, SS18L1, LNX1, INSM1, WSCD1, FRRS1L, PRSS3P2, ERO1B, MAPKAPK5-AS1, PCP4L1, DLG2, LNP1, STMP1, ZNF555, MKRN1, RAB6B, CEP131,
ST18, LOC100507217, DDX5, AK9, MBD5, SCGB1D2, MEX3B, HOXB2, C2orf80, ZNF516, PHOX2A, RAMP2, EIF4A2, ICA1, GUSBP1, BTG3, SPOCK3, MT3, DUSP26, PURG, MYT1L, MORN3, ZNF709, TMSB15A, GAB2,
PPP1R17, DTNB, FOLR2, SLC38A11, DCX, NPTXR, NAPB, MEST, SLC25A31, SOX2, GDAP1L1, CHD5, PDZD4, LOC100506827, NKX2-2, ZIC2, PLEKHM3, MEGF11, HS3ST6, CLSTN2, B3GAT1, DMRTA2, ULK2, ROBO1, SLC35D3,
H3-3B, TMEM107, FBN3, PCNP, AGPAT5, CLDN5, ARHGEF7, THRA, SIX6, CFAP298, CACNB3, DDX25, MOAP1, NDUFA7, GCH1, DGKE, FAM221A, ARK2C, TTC36, MTMR9LP, PACC1, SNAPIN, JPT1, SH3PXD2A, TUBB2B,
ZNF148, SLC12A1, GRIN3A, FAM161A, SEC11C, CR1L, SH3GL2, SPMAP1, AKAP5, SP4, DLX2, KATNBL1, TRIM36, RIMKLA, ZNF396, HACE1, MZT1, ZFHX2, KLF13, PARP6, DBH, RNF157, LINC00242, ATP6V1C2, AP3M2,
ARF5, GET1, HDGFL3, KALRN, CCDC39, DACH2, KCNC1, CCDC88A, HOXD11, KLHL24, SNAP91, SHD, CYYR1, ZNF24, IL23A, PCDHA2, ENHO, PTAR1, ZNF821, PTPDC1, SOX11, TRMT9B, ADAMTSL2, TTC3, LOC100506730,
CHD7, LINC00615, XCL1, CCNB1IP1, FRS3, GPR12, CUEDC1, RIMS2, GSE1, MYLIP, ADGRL3, SESTD1, PROX1, CPA5, DGKB, SLC18A1, KCNT2, ZNF287, LGSN, RCOR2, FGFBP3, VANGL2, FAXC, ZNF568, RDM1,
DCUN1D2, PIPOX, RBM18, SHANK2, HES6, MEAF6, SCAI, HSD11B1L, SEZ6, SALL1, YPEL3, YPEL1, STMN2, POU6F1, CMIP, HECA, REEP1, ISL1, GRID1, SLC35F4, GABARAPL2, SNCAIP, MARCKSL1, MAP6, ZDHHC22,
VAMP2, MACROH2A2, FSD1, DSCAM, CCDC14, ZNF204P, DHPS, SYNPR, SPAST, PRR15L, CRYBA2, TMEM169, RAPGEF4, FEM1A, BCOR, SELENOW, FLRT1, PDXP, DDC, SLCO3A1, INSL6, GPR62, PRDM7, SCGN, DLL1,
CACNA1B, UNK, ZBTB8A, KLHL8, DBH-AS1, OTUD3, ZSCAN9, CCDC34, ZSCAN16, HSPA2, GABRR3, ALG9, NKIRAS2, SGSM1, CDK5R2, ELAVL3, CLUL1, BEX5, CAMK2N2, NSD3, TMEM106C, HILPDA, MEIS2

Low expression (559):
NPRL2, TYROBP, LMAN2, OTUD5, HSPA9, HMGXB3, CLINT1, ETF1, PRELID1, HARS1, ARB2A, SLC1A5, DRICH1, ARRDC3, TTC21A, LOC100507384, HSPA4, PNPLA5, CRNN, B4GALNT2, ABI3, OTOR, PLIN4, TRAV6, COL5A3,
IK, DYRK4, PLAC4, POMP, RNH1, CHAD, HLA-DQA1, TYMP, PRR34, RARS1, TMEM115, NDOR1, PARP3, CDC23, UPK2, ERN1, ALPG, TRIM40, NUDT17, AUP1, SLC30A5, JADE2, TRH, ZCCHC9, SPOCD1,
ARFGAP1, HDAC3, ERGIC1, HOXB13, ZNF217, ESPNL, TBX10, TMED9, TXNRD2, SHC3, PSMD13, RFT1, DNASE1L3, KRTAP9-4, AMMECR1, SPNS1, CIB3, LOC100506047, NFKB2, DLEC1, CHST8, RUFY1, MTMR14, ARSL, TMEM131,
SFTPC, OR8D1, DNPEP, CLK4, CLEC4GP1, SURF4, SRRM5, ADCK5, IL27, UNC50, DALRD3, IMPG2, PHEX, NSUN2, PLB1, AP3B1, SEC24A, ESAM, RBM19, HLA-DRB6, FAM24A, KRTAP10-11, SEL1L2, ZNF843, H1-9P,
IPO11, KCNMB1, RDH8, PELO, TAF9, LOC100507165, DRD3, PSMB10, H1-8, OR52D1, UQCC5, AK8, KCNJ8, PSD2, ABCD1, LOC100128374, CASP8, ADORA3, GMPPA, PCYT1A, APEH, NOL6, CMTM2, SPATA31G1, APOA5,
ANKFN1, SHISA5, COMP, LOC100506014, GZMB, CLIC6, LOC100507221, GPR137, NEAT1, TRAM2, IFNL2, LINC01547, HIVEP2, MFAP4, MPP3, LTBP4, ZNF408, FASTK, SLN, EHD1, BTF3P11, LGALS13, TBC1D9B, IFRD2, C22orf31,
CTSA, ACKR1, SMCO3, CIB1, TLR8-AS1, FASTKD4, DGKG, HM13, IHO1, PRKAG3, OSTC, ACOT9, CLDN16, RASGRP3, CPNE6, CDC42BPG, VSTM4, GRIK1-AS2, SP110, TELO2, TMEM37, ABCE1, LINC00687, PRG2, CDKL1,
CLCF1, MTREX, ERF, DUOXA1, TNS4, MYBPH, DDX19A, NRBP1, MRGPRG-AS1, GPR180, TRMT1, APOBEC3A, ITGA8, HMOX2, SAMD11, NADK2, FXYD5, TXNDC11, IL1RAP, TREH, UCA1, POLE4, NFS1, GPALPP1, LOC100507562,
GEMIN5, GM2A, TOM1, KIFC3, HLA-F, LST1, KRTAP4-2, PDCD6IP, UGGT1, GPAA1, TTLL2, PPP1R1C, GLA, CANX, RPN2, GPRC6A, FMO4, HAGHL, SPDL1, GABRP, TSPAN10, THG1L, THOC7, GLIPR1L1, SULT1A2,
HARS2, CHRNA4, CTSD, POM121L2, CD99, DDOST, GTSF1, LOC100505622, DHH, GTF2H1, TUSC2, NFATC1, SLC10A3, S100A11, RRP9, CCL18, LAP3, OPA3, TGFB3, METRN, GRK6, OXA1L, TENT2, PAX7, MTRR,
CSF3R, BMP10, RIC8A, RIOX2, PTH2, SAR1B, XPO4, RETSAT, STX11, ATIC, DNAAF8, IL4R, TRAV26-2, SACM1L, TANGO6, PPWD1, SEC24B, LGALS1, PSMD6, SMARCAL1, NOP2, CDYL2, TMBIM6, TSLIG2, DECR1,
MYLK2, TPCN1, ATXN8OS, MRPL22, PLEC, IKBKE, SNX2, B4GALT7, NFKB1, FLJ16779, HAND1, BLK, POFUT2, MGAT1, IGF2BP2, CYP26A1, CST9L, POLR1A, MIPEP, LOC100129476, SEMA7A, TMEM266, TEX41, GPR20, TRAC,
SMPX, PSTPIP1, SLC35A2, PFDN1, MFSD8, TAC4, CACNA1F, RIPK3, TMT1B, COL10A1, YTHDC2, GCN1, LOC100506858, TMEM64, SEPTIN2, SLC61A1, MITF, COL26A1, DHX29, KRT6B, IL6ST, MAPKAPK3, QARS, MRPS2, INS,
PGAP6, TMEM150A, GAR1, BMX, BCAN, ICAM3, NAGPA, TACR2, ANKRD2, TRPV2, SREK1, TKT, LNPEP, TMEM259, CPEB2, ESR1, MOB1A, AMIGO3, FAM43B, DCD, SLC35A4, OXTR, PLIN3, RIOK2, ACY3,
CCL25, GLI1, STX4, ERAP1, BAP1, SLC38A9, ADH1A, NOP16, HCG22, TAPBP, PLA2G2D, IGSF5, MCCC2, PSG4, KRT37, ASMTL-AS1, MOGS, GGTLC1, HDAC11, CAPN11, DIO3, VPS18, METAP1, LOC646268, MYOF,
LARP7, ACTL7A, E2F4, IL17RC, RNF123, LHX1, TMEM95, IGFBP1, ARPC2, TTC1, NR1H2, ADGRG3, RHOA, TIFAB, SCYL1, DYNLL1, TPH1, HTR6, CFHR2, ALDH16A1, PITX3, COPS2, RNF207, MPIG6B, ACAA1,
SETD9, SNHG3, SLC17A1, PARN, MAT2B, CDK6, PMM2, HSP90AB1, ACTL8, ALOX12P2, TCOF1, WASHC5, DIAPH1, SUMF1, ARPIN, MGMT, DNAH9, YIPF5, CRYGB, ACP3, RAB1B, DHX38, HSD17B3, ASCC2, ACSF2,
DPAGT1, SLC6A6, LINC00593, KRT81, MIR23AHG, FAM225A, PTGDS, RBIS, SIRT3, ADGRB1, ZNF341, SLC52A2, UBE2A, UTP15, CCDC60, EEF1D, RHOT2, ARAF, DNAJC15, DPP9, OGDH, TEKTL1, IRAK1, ALG8, CLN3,
LIMS1, UBA7, CDK7, GLYR1, GARIN1A, TRBV7-3, FGF6, ZDHHC3, SLC39A8, CDK5RAP1, DMRTA1, STAT6, STK10, GBF1, KLK7, EPHB4, SRXN1, CCNYL1, HCST, SUPT6H, EXOSC4, TREML4, SCGB3A1, PHACTR2, TPP1,
EVC, SERPINA6, RPL10, CITED4, SHC1, SELL, IFNA8, ARHGEF3, MMS19, NOC2L, INSL3, G6PD, HLA-B, IARS1, LSM3, CDHR2, CDH20, SLC12A2, BET1L, WT1-AS, PLCD3, MICALL1, IP6K3, ARHGAP18, DESI1,
GFER, NAPSA, POLDIP2, TEX264, SLC7A8, AGFG1, SERPINB6, ALG3, LUZP2, DIMT1, LOC100506286, LOC100506476, SPEF2, ADGRF3, KIR3DL2, YIF1B, TBL2, LVRN, UPP1, C11orf24, SQSTM1, CHCHD4, SS18, HLA-J, SPATS2L,
MS4A5, CMC1, STIMATE, LOC100507054, ATP8B3, VTCN1, SDF4, REST, EFR3A, SOAT1, CLPTM1, G3BP1, NUCB1, MCL1, RASSF8, MIR205HG, CIMAP1C, EVA1B, OTX1, ARPC4, COMMD10, SEC23IP, BLVRB, HLA-C, AMDHD2,
GRN, RBM22, FAM9B, SNAP23, TAP1, CHIT1, DKK4, UBLCP1, EIF3M

Gene set: CORL51
disease: carcinoma, lung small cell (Cell Line Ontology, CLO_0002593)
